developmental and epileptic encephalopathy 1
Rattus norvegicus, Rat Genome Database disease ontology annotations

A developmental and epileptic encephalopathy characterized by X-linked recessive inheritance of frequent tonic seizures or spasms beginning in infancy that has material basis in mutation in the ARX gene on chromosome Xp21.

Identifier: DOID:0080468
Synonyms: DEE1; early infantile epileptic encephalopathy 1; EIEE1; infantile epileptic-dyskinetic encephalopathy; ISSX1; X-linked infantile spasms
Parent terms: is a early infantile epileptic encephalopathy; is a X-linked recessive disease; is a developmental and epileptic encephalopathy
Evidence codes: ISO sequence orthology

Genes annotated directly (28):
- Alg13 (ALG13, UDP-N-acetylglucosaminyltransferase subunit): ISO from ClinVar PMID:25741868
- Arhgef9 (Cdc42 guanine nucleotide exchange factor 9): ISO from ClinVar PMID:28492532
- Arx (aristaless related homeobox): ISO from CTD; ISO from OMIM; ISO from ClinVar PMID:11889467; 2 more
- Cacna1a (calcium voltage-gated channel subunit alpha1 A): ISO from ClinVar PMID:25741868
- Cad (carbamoyl-phosphate synthetase 2, aspartate transcarbamylase, and dihydroorotase): ISO from ClinVar PMID:25741868
- Cdkl5 (cyclin-dependent kinase-like 5): ISO from ClinVar PMID:25741868
- Cfap96 (cilia and flagella associated protein 96): ISO from ClinVar PMID:25741868
- Chd2 (chromodomain helicase DNA binding protein 2): ISO from ClinVar PMID:28492532
- Gabrb3 (gamma-aminobutyric acid type A receptor subunit beta 3): ISO from ClinVar PMID:25741868
- Hcn1 (hyperpolarization-activated cyclic nucleotide-gated potassium channel 1): ISO from CTD PMID:24747641
- Hnrnpu (heterogeneous nuclear ribonucleoprotein U): ISO from ClinVar
- Itpa (inosine triphosphatase): ISO from ClinVar PMID:25741868
- Kcna2 (potassium voltage-gated channel subfamily A member 2): ISO from ClinVar PMID:15694325
- Kcnq2 (potassium voltage-gated channel subfamily Q member 2): ISO from ClinVar PMID:25741868
- Nrxn2 (neurexin 2): ISO from ClinVar
- Pacs2 (phosphofurin acidic cluster sorting protein 2): ISO from ClinVar PMID:25741868
- Pcdh19 (protocadherin 19): ISO from ClinVar PMID:28492532
- Plcb1 (phospholipase C beta 1): ISO from ClinVar PMID:25741868
- Reps2 (RALBP1 associated Eps domain containing 2): ISO from ClinVar PMID:25741868
- Scn1a (sodium voltage-gated channel alpha subunit 1): ISO from ClinVar PMID:11940708
- Scn1b (sodium voltage-gated channel beta subunit 1): ISO from ClinVar PMID:28492532
- Scn8a (sodium voltage-gated channel alpha subunit 8): ISO from ClinVar PMID:25741868
- Slc25a12 (solute carrier family 25 member 12): ISO from ClinVar PMID:25741868
- St3gal3 (ST3 beta-galactoside alpha-2,3-sialyltransferase 3): ISO from ClinVar PMID:25741868
- Synj1 (synaptojanin 1): ISO from ClinVar PMID:25316601
- Tbc1d24 (TBC1 domain family, member 24): ISO from ClinVar PMID:10574461; ISO from ClinVar PMID:16199547
- Ufsp2 (UFM1-specific peptidase 2): ISO from ClinVar PMID:25741868
- Wwox (WW domain-containing oxidoreductase): ISO from ClinVar PMID:11572989
